# Thymic Carcinoma

Organism: Homo sapiens
Source: DisGeNET, all sources
Class: Neoplastic Process

Score 0.3 or more (7):
- TP53 (tumor protein p53)
- KIT (KIT proto-oncogene, receptor tyrosine kinase)
- CDKN2A (cyclin dependent kinase inhibitor 2A)
- HRAS (HRas proto-oncogene, GTPase)
- BAP1 (BRCA1 associated deubiquitinase 1)
- CYLD (CYLD lysine 63 deubiquitinase)
- PBRM1 (polybromo 1)

Score 0.1 to 0.3 (2):
EGFR CD274

Score below 0.1, mostly text-mined (73):
- GTF2I (general transcription factor IIi)
- KRAS (KRas proto-oncogene, GTPase)
- MGMT (O-6-methylguanine-DNA methyltransferase)
- PDCD1 (programmed cell death 1)
- SMARCA4 (SWI/SNF related BAF chromatin remodeling complex subunit ATPase 4)
- VEGFA (vascular endothelial growth factor A)
- TUBB3 (tubulin beta 3 class III)
- TET2 (tet methylcytosine dioxygenase 2)
- PLIN2 (perilipin 2)
- AR (androgen receptor)
- CA9 (carbonic anhydrase 9)
- CD70 (CD70 molecule)
- CD74 (CD74 molecule)
- CDK2 (cyclin dependent kinase 2)
- CDK4 (cyclin dependent kinase 4)
- CLIC2 (CLIC family member 2)
- CTAA1 (cataract, anterior polar 1)
- DNMT3A (DNA methyltransferase 3 alpha)
- DPYD (dihydropyrimidine dehydrogenase)
- ERCC1 (ERCC excision repair 1, endonuclease non-catalytic subunit)
- GNG4 (G protein subunit gamma 4)
- HMGB1 (high mobility group box 1)
- HMGCR (3-hydroxy-3-methylglutaryl-CoA reductase)
- HOXD9 (homeobox D9)
- HSPA5 (heat shock protein family A (Hsp70) member 5)
- IGF1 (insulin like growth factor 1)
- IDO1 (indoleamine 2,3-dioxygenase 1)
- LNPEP (leucyl and cystinyl aminopeptidase)
- SMAD4 (SMAD family member 4)
- MT-CO2 (mitochondrially encoded cytochrome c oxidase II)
- NGF (nerve growth factor)
- PCNA (proliferating cell nuclear antigen)
- PDGFRA (platelet derived growth factor receptor alpha)
- SERPINB6 (serpin family B member 6)
- PIK3CA (phosphatidylinositol-4,5-bisphosphate 3-kinase catalytic subunit alpha)
- PIK3CB (phosphatidylinositol-4,5-bisphosphate 3-kinase catalytic subunit beta)
- PIK3CD (phosphatidylinositol-4,5-bisphosphate 3-kinase catalytic subunit delta)
- PIK3CG (phosphatidylinositol-4,5-bisphosphate 3-kinase catalytic subunit gamma)
- PTEN (phosphatase and tensin homolog)
- PTGS2 (prostaglandin-endoperoxide synthase 2)
- ABCE1 (ATP binding cassette subfamily E member 1)
- RPL17 (ribosomal protein L17)
- SNCA (synuclein alpha)
- SOX2 (SRY-box transcription factor 2)
- THM (thymoma)
- TYMS (thymidylate synthetase)
- SLC7A5 (solute carrier family 7 member 5)
- GGH (gamma-glutamyl hydrolase)
- CFLAR (CASP8 and FADD like apoptosis regulator)
- HACD1 (3-hydroxyacyl-CoA dehydratase 1)
- PTGES (prostaglandin E synthase)
- HDAC9 (histone deacetylase 9)
- SPATA2 (spermatogenesis associated 2)
- MSLN (mesothelin)
- TAB1 (TGF-beta activated kinase 1 (MAP3K7) binding protein 1)
- CAP1 (cyclase associated actin cytoskeleton regulatory protein 1)
- SORBS1 (sorbin and SH3 domain containing 1)
- BRD4 (bromodomain containing 4)
- SMUG1 (single-strand-selective monofunctional uracil-DNA glycosylase 1)
- SALL3 (spalt like transcription factor 3)
- SETD2 (SET domain containing 2, histone lysine methyltransferase)
- FOXP3 (forkhead box P3)
- PTGES2 (prostaglandin E synthase 2)
- ASXL1 (ASXL transcriptional regulator 1)
- NUTM1 (NUT midline carcinoma family member 1)
- MIR145 (microRNA 145)
- MIR195 (microRNA 195)
- MIR9-3 (microRNA 9-3)
- MIR375 (microRNA 375)
- HPP1
- RPL17-C18orf32 (RPL17-C18orf32 readthrough)
- MTCO2P12 (MT-CO2 pseudogene 12)
- H3P10 (H3 histone pseudogene 10)

UMLS: C0205969
